Organism: Mus musculus
Source: MSigDB 2026.2.Mm, GO biological process

Members (130):
E2f3, Trp53, Rapgef3, Hsp90aa1, Igf1r, Nfe2l2, Cftr, Gch1, Sirt1, Stk4, Adcyap1, Atp2a2, Gata4, Adrb2, Capn2, Zc3h12a, Sfrp2, Edn1, Bnip3, Prnp, Fbxo32, Ghrh, Sirt4, Rbpj, Arrb2,
Cxcr2, Pdcd4, Atp5if1, Sod2, Hand2, Hsf1, Agtr1a, Camk2d, Mapk7, Rgl2, Pdpk1, Ppp1r10, Acot1, Col6a1, Ptk2b, Atg7, Qki, Eif5a, Tigar, Adrb1, Myocd, Igf1, Tlr2, Bcl2, Lifr,
Zfas1, Rbm10, Tbx1, Npm1, Hey2, Map2k5, Gata6, Mapk8, Nkx2-5, Dynlt1b, Ilk, Mfn2, Mdk, Gnb1, Camk2a, Ambra1, Atf4, Il12a, Notch1, Apaf1, Slc7a5, Hspb6, Pparg, Cav1, Pde1a,
Mff, Adcy10, Trip10, Apoh, Dmpk, Capn1, Igfbp3, Nrg1, Grk2, Rps6ka2, Alox12, Ltk, Gria4, Lrp6, Slc25a4, Smad4, Ifng, Bag3, Gsk3b, Ptpn1, Nol3, Stub1, Pik3r1, Esr1, Pou4f2,
Map3k5, Cdkn2a, Mrtfa, Agt, Il12b, Pax8, Dnmt1, Trem1, Erbb4, Casp12, Fndc1, Lypd3, Ctf1, Gpr35, Hmox1, Hmgcr, Sirt5, Dicer1, Dipk2a, Map2k4, Pten, Nupr1, Grp, Bag1, Foxo1,
Cflar, Hspa8, Gngt1, Jak2, Pcmt1

Set: GOBP_MUSCLE_CELL_APOPTOTIC_PROCESS
muscle cell apoptotic process
Exact source: GO:0010657
